Gene list: PMC6145927-41467 2018 5729 MOESM6 ESM.xlsx-Chromatin Modifier Genesets-PRC2 EZH2 UP V1 DN
Species: Homo sapiens
Database: Enrichr library Rummagene signatures
Study: PMC6145927
Set type: gene sets mined from supplementary tables of open-access papers
Resource: https://rummagene.com/

Labelled up (208):
ABLIM3, ADGRG1, ADGRL4, AFP, AHNAK2, ALDH1A2, ALDH1A3, AMMECR1, ANGPTL2, ANGPTL4, ANKH, ANKRD46, ANPEP, APOF, ARL4C, ART3, ASIC2, ASPN, ATF6, ATXN1, B3GALT4, B4GALNT1, BHMT2, BMP2, BPGM,
CARD9, CCDC68, CCK, CCNJL, CCR3, CD70, CDADC1, CDCP1, CDH13, CFAP69, CLEC4E, CLIP1, CNIH3, COL10A1, COL13A1, COL4A5, COL4A6, COLEC10, CORO2B, CRCT1, CROT, DCBLD2, DIPK1A, DKK2, DMD,
DNAJC12, DUSP3, DUSP8, EDN1, EPHB2, EREG, ESM1, ETV1, ETV4, EYA3, F2RL1, FLVCR2, FOLR2, FOLR3, FPR2, FPR3, FXYD6, FXYD6P3, FZD1, GFPT2, GMIP, GPM6B, GPR37, HBEGF, HS3ST3A1,
HYAL3, IDS, IFI44, IFT54, IL13RA2, IL15RA, IL33, IL33R, IL6R, IRF8, ITGA2, JUP, KCNA1, KCNA2, KCNJ10, KCTD12, KIAA0319L, KIAA0513, KIR2DL1, KIR2DL2, KIR2DL3, KIR2DL4, KIR2DL5A, KIR2DL5B, KIR2DP1,
KIR2DS1, KIR2DS2, KIR2DS3, KIR2DS4, KIR2DS5, KIR3DL1, KIR3DL2, KIR3DL3, KIR3DP1, KIR3DS1, KLF11, KLF13, KLF4, KLK7, KYNU, L1CAM, LMTK1, MALL, MAN2A1, MATCAP2, MCTP1, MEGF9, MMP10, MT4, MTHFD2L,
MTMR10, NES, NOVA1, NPAS2, NPC1L1, NR0B2, NR3C2, NR4A2, NTSR1, NUP58, OPA3, OPN3, ORAI2, OSGIN1, OSTM1, OTUB2, PAMR1, PAQR5, PCBP3, PCDH9, PCTP, PDGFA, PIK3CB, PIR, PKIA,
PLCB1, PMEPA1, POMT2, POPDC3, PPFIA4, PPP2R1B, PRKG2, PRSS1, PRSS2, PRSS3, PRSS3P2, PTBP2, PTHLH, PTPRB, RASL12, RGCC, RGS16, RGS17, SEMA3A, SERPINB2, SETBP1, SHISAL1, SLC14A1, SLC16A8, SLC19A2,
SLC2A14, SLC2A3, SLC35D2, SLC5A7, SLC6A15, SLPI, SMPDL3A, SRD5A1, SRPX2, ST6GAL1, TBC1D19, TBXAS1, TMC7, TMEM100, TMEM35A, TNFAIP6, TOR4A, TRAPPC14, TRIB1, TSPAN13, TSPAN7, TTLL7, TUB, TUBA4A, UBE2O,
UCP1, VSNL1, VWA5A, WDR37, YOD1, YRDC, ZNF324, ZNF324B
